Gene list: alas2
Species: Homo sapiens
Database: Harmonizome dataset GeneRIF Biological Term Annotations
Description: 5'-aminolevulinate synthase 2. The product of this gene specifies an erythroid-specific mitochondrially located enzyme. The encoded protein catalyzes the first step in the heme biosynthetic pathway. Defects in this gene cause X-linked pyridoxine-responsive sideroblastic anemia. Alternatively spliced transcript variants encoding different isoforms have been identified. [provided by RefSeq, Jul 2008] (NCBI Entrez Gene Database, 212)
Set type: biological term
Association: gene-biological term associations from literature-supported statements describing functions of genes
Measurement: association by literature curation

Genes (10):
- ALAS1 (5'-aminolevulinate synthase 1)
- ALAS2 (5'-aminolevulinate synthase 2)
- FECH (ferrochelatase)
- HIF1A (hypoxia inducible factor 1 subunit alpha)
- KAT2B (lysine acetyltransferase 2B)
- MSN (moesin)
- SLC25A39 (solute carrier family 25 member 39)
- SLC40A1 (solute carrier family 40 member 1)
- SP1 (Sp1 transcription factor)
- SUCLA2 (succinate-CoA ligase ADP-forming subunit beta)
